# HIVEP2 (HIVEP zinc finger 2)

Organism: Homo sapiens
Source: TFLink, small- and large-scale evidence

Targets (7):
HLA-F HLA-C HLA-B HLA-G HLA-E HLA-A MYC
